Organism: Homo sapiens
Source: Enrichr library Enrichr Users Contributed Lists 2020
Set type: gene lists contributed by users
Resource: https://maayanlab.cloud/Enrichr

Genes (56):
- CAMK2N1 (calcium/calmodulin dependent protein kinase II inhibitor 1)
- NPB (neuropeptide B)
- SSX6P (SSX family member 6, pseudogene)
- MRPS33 (mitochondrial ribosomal protein S33)
- KCNA5 (potassium voltage-gated channel subfamily A member 5)
- KCNK10 (potassium two pore domain channel subfamily K member 10)
- LDB3 (LIM domain binding 3)
- CAMLG (calcium modulating ligand)
- HNRNPU (heterogeneous nuclear ribonucleoprotein U)
- CAMTA1 (calmodulin binding transcription activator 1)
- NDUFS3 (NADH:ubiquinone oxidoreductase core subunit S3)
- SH3BGR (SH3 domain binding glutamate rich protein)
- ST6GALNAC6 (ST6 N-acetylgalactosaminide alpha-2,6-sialyltransferase 6)
- SSX2 (SSX family member 2)
- SSX4 (SSX family member 4)
- AVIL (advillin)
- SSX4B (SSX family member 4B)
- GNG12 (G protein subunit gamma 12)
- MBP (myelin basic protein)
- SSX3 (SSX family member 3)
- TMEM167B (transmembrane protein 167B)
- SSX8P (SSX family member 8, pseudogene)
- NFIX (nuclear factor I X)
- SSX9P (SSX family member 9, pseudogene)
- LENG8 (leukocyte receptor cluster member 8)
- HRH2 (histamine receptor H2)
- PLXNB3 (plexin B3)
- PDGFD (platelet derived growth factor D)
- NDUFA2 (NADH:ubiquinone oxidoreductase subunit A2)
- IL2RG (interleukin 2 receptor subunit gamma)
- CNRIP1 (cannabinoid receptor interacting protein 1)
- DLX5 (distal-less homeobox 5)
- CCL21 (C-C motif chemokine ligand 21)
- MAPK1 (mitogen-activated protein kinase 1)
- TRIAP1 (TP53 regulated inhibitor of apoptosis 1)
- ZNF786 (zinc finger protein 786)
- PHLDA2 (pleckstrin homology like domain family A member 2)
- SSX7 (SSX family member 7)
- SH3PXD2B (SH3 and PX domains 2B)
- CCDC148 (coiled-coil domain containing 148)
- CCDC39 (coiled-coil domain 39 molecular ruler complex subunit)
- SSX2B (SSX family member 2B)
- UBL3 (ubiquitin like 3)
- ZNF655 (zinc finger protein 655)
- TCL1A (TCL1 family AKT coactivator A)
- TBCA (tubulin folding cofactor A)
- CCT5 (chaperonin containing TCP1 subunit 5)
- SSX5 (SSX family member 5)
- MYL6B (myosin light chain 6B)
- SRP9 (signal recognition particle 9)
- KSR2 (kinase suppressor of ras 2)
- NFAT5 (nuclear factor of activated T cells 5)
- AMBN (ameloblastin)
- TMEM252 (transmembrane protein 252)
- SSX1 (SSX family member 1)
- TLX3 (T cell leukemia homeobox 3)

Set: microRNA in tubercuosis
